Organism: Bos taurus
Source: Gene Ontology annotations
Aspect: molecular function
Evidence codes: IBA biological aspect of ancestor; IEA electronic annotation; ISS sequence or structural similarity

Genes annotated directly (1):
- DLST (dihydrolipoamide S-succinyltransferase): enables, IEA; IBA; ISS

GO term: dihydrolipoyllysine-residue succinyltransferase activity
Catalysis of the reaction: N(6)-[(R)-dihydrolipoyl]-L-lysyl-[2-oxoglutarate dehydrogenase complex component E2] + succinyl-CoA = N(6)-[(R)-S(8)-succinyldihydrolipoyl]-L-lysyl-[2-oxoglutarate dehydrogenase complex component E2] + CoA.
Identifier: GO:0004149
Synonyms: dihydrolipoamide S-succinyltransferase activity
Parent terms: is a S-succinyltransferase activity; is a catalytic activity, acting on a protein
